Organism: Homo sapiens
Source: Probes & Drugs

Targets (6):
- CYP3A4 (cytochrome P450 family 3 subfamily A member 4): biochemical pActivity 5.0
- CYP2C19 (cytochrome P450 family 2 subfamily C member 19): biochemical pActivity 8.2
- KMT2A (lysine methyltransferase 2A): biochemical pActivity 5.2
- MEN1 (menin 1): biochemical pActivity 5.2
- CYP2D6 (cytochrome P450 family 2 subfamily D member 6 (gene/pseudogene)): biochemical pActivity 5.55
- CYP1A2 (cytochrome P450 family 1 subfamily A member 2): biochemical pActivity 6.35

Compound: PD231845
